Compound: METHOCTRAMINE
Species: Homo sapiens
Database: Probes & Drugs

Targets (25):
- ACHE (acetylcholinesterase (Yt blood group)): biochemical pActivity 5.27
- BCHE (butyrylcholinesterase): biochemical pActivity 6.01
- BLM (BLM RecQ like helicase): biochemical pActivity 4.75
- CHRM1 (cholinergic receptor muscarinic 1): antagonist; biochemical pActivity 6.95; cellular pActivity 7.19
- CHRM2 (cholinergic receptor muscarinic 2): antagonist; biochemical pActivity 7.85; cellular pActivity 7.84
- CHRM3 (cholinergic receptor muscarinic 3): antagonist; biochemical pActivity 6.5; cellular pActivity 6.42
- CHRM4 (cholinergic receptor muscarinic 4): antagonist; biochemical pActivity 7.05; cellular pActivity 7.2
- CHRM5 (cholinergic receptor muscarinic 5): antagonist; biochemical pActivity 6.75; cellular pActivity 6.38
- CYP2D6 (cytochrome P450 family 2 subfamily D member 6 (gene/pseudogene)): biochemical pActivity 4.5
- CYP3A4 (cytochrome P450 family 3 subfamily A member 4): biochemical pActivity 5.0
- FFP: biochemical pActivity 4.2
- GPM3: biochemical pActivity 6.32
- GRIN1 (glutamate ionotropic receptor NMDA type subunit 1): cellular pActivity 6.86
- GRIN2A (glutamate ionotropic receptor NMDA type subunit 2A): cellular pActivity 6.86
- KMT2A (lysine methyltransferase 2A): biochemical pActivity 4.68
- LEF: biochemical pActivity 4.9
- MACHR-A: biochemical pActivity 5.48
- MAPT (microtubule associated protein tau): biochemical pActivity 5.4
- MEN1 (menin 1): biochemical pActivity 4.68
- NPSR1 (neuropeptide S receptor 1): biochemical pActivity 4.9
- PMP22 (peripheral myelin protein 22): biochemical pActivity 4.17
- POLB (DNA polymerase beta): biochemical pActivity 4.4
- RECQL (RecQ like helicase): biochemical pActivity 4.6
- THPO (thrombopoietin): biochemical pActivity 4.6
- TSHR (thyroid stimulating hormone receptor): biochemical pActivity 5.8
